Transcription factor: ZNF570 (zinc finger protein 570)
Species: Homo sapiens
Database: ChEA3 tissue library, ovary
Content: genes co-expressed with the factor in samples of this tissue

Co-expressed genes (300):
MYL2, ZNF585B, XIRP1, ZNF429, AC008155.2, NCR1, MYBPC1, ZNF792, MYOM2, RP11-320N7.1, MYH7, ABRA, MYH2, CKM, RP11-347J14.4, IZUMO2, HMGB3P10, GSTM2, HTR3E, LMOD2, RP11-81M19.1, MTND2P6, RP11-467L19.8, RP5-1024G6.9, RP11-577N1.2,
ZPR1P1, RINL, SLC22A6, RAX, CTD-2230M5.3, KRT18P43, RP11-83A24.1, RIMKLBP1, UNC79, MTND1P36, RP11-393K19.1, RP11-342F21.1, RP11-844G16.1, RP4-725G10.3, KRT18P4, TYRL, OR52Z1, GOLGA6L3P, NSG2, RP11-466J24.1, CARTPT, PRB3, IPO7P2, SDAD1P2, RP11-546M4.1,
MAP3K7CL, FCF1P9, KCTD9P5, RP6-204F4.2, CICP5, ASB16, KCNMB3P1, RP11-471G13.2, RP5-947P14.2, L3MBTL3, PADI6, MRPL20P1, AGGF1P10, GSTM5P1, RPL23AP51, CD84, RP11-109N23.1, UBQLN3, KRT42P, CASS4, CA3, ACTL9, ALG11, INGX, RP11-3L10.3,
NDUFB9P1, AC017078.1, FAM30B, RPS3AP43, TBC1D3P3, OTUD4P1, TRAV23DV6, ST13P19, DGKG, OR8B2, USP12PX, AC016716.1, FAM8A2P, RP11-289I10.2, KRT8P13, NEK5, RP11-19G24.1, ZNF829, AC073465.1, RP11-62C3.10, AMHR2, ARL2BPP2, TRIM64EP, NDUFB8P2, RPSAP16,
AC074019.2, RP11-641C17.4, ZNF607, RPS20P22, TTN, NTMT2, AC073091.2, HSPA8P5, XRCC6P4, RP11-95J11.1, FXYD1, FDPSP2, AC016712.1, RP11-84A14.6, OR10AD1, IGKV1D-22, HMGB1P7, ODAD1, RP11-16F15.4, H2BW2, RP11-402P6.5, PRNT, SLC12A5, MTND6P22, IL5,
ELMO2P1, PDLIM1P1, CTD-2245F17.3, MTND1P20, RP11-359P18.6, TRAV13-1, TMEM105, RP11-624J6.2, OR4C50P, HMHB1, C20orf96, RP11-745H7.1, RHD, RP11-742D12.1, AC005176.2, OR5E1P, IGKV1OR9-1, RNASE11, RP5-1047A19.6, RPL23AP62, DNAJA1P5, ZFYVE9P1, CTC-209L16.1, ACTN2, RP11-374I15.1,
RP11-177B4.1, TNNC1, RP11-311P8.2, OR7E46P, MTND4P27, SLC16A1P1, RP1-106C24.1, RPSAP74, ATP5PDP2, SLC28A2, RP11-805L22.2, SIGLEC27P, CUBNP2, MTND5P14, NTRK3, RP11-76H14.2, UNC45B, ANKRD26P4, RP11-44N12.4, MAGEB4, MTND5P31, IGSF5, RP11-638I8.1, RP11-857B24.3, PGK1P2,
IGHV1-17, MTCO1P43, BNIP3P36, PALB2, RP11-204M4.1, EIF1P3, NDUFAB1P1, RP11-574E24.3, PCGF7P, POPDC3, OR5T1, KB-226F1.5, ANP32BP1, GRAMD4P1, MTND4P15, KLHL41, IGKV2-10, ZNF595, RP11-1149M3.2, AC004987.10, ZNF471, RP11-333E13.2, ZNF430, KLKP1, TNFAIP8,
RP11-296O14.2, SOCS2P2, TPH1, PSMC1P4, POU5F1P5, ZNF823, RP11-177N22.2, CTD-3105H18.4, CTD-2012B7.1, RPF2P1, SIRPG, OR5M6P, CTD-2528L19.3, RP11-159D12.5, ABCC8, TRIM50, MYL3, TCP10L3, ART1, TPD52L3, ADAM6, RP11-134E15.1, TPT1P8, DGAT2L7P, MYL11,
DUSP16, TNFRSF13B, RP11-478B11.2, TLE1P1, CICP8, GLUD1P4, ZNF527, RP11-44F14.1, RCC2P6, AP004289.2, AKNAD1, CRYBB2P1, PA2G4P3, POC1B, WDR37, CTC-563A5.4, ACTN3, SLC51A, RHOQP3, GMFBP1, AC009541.1, AC092835.2, SPC25, MYLK2, ZNF766,
PTPRVP, VN1R88P, RP11-477J21.2, TCTN1, FAM86KP, ZNF490, AFG1L, RP11-956A19.1, TSNAX-DISC1, ZNF69, TNNT3, ZNF99, RP11-478C6.5, SSX1, RP11-97C18.1, AC060834.2, ZNF561, SEPTIN4, CTRC, ZNF573, AC083873.4, TSPAN11, RP11-831H9.11, TUBGCP6, KCNK6,
SLC38A6, MORC4, SEC14L3, HEATR4, SNX29P2, TMEM212, RP11-1J11.1, CSRP3, VSX2, SHC1P2, ZNF606, PRKCB, RBM22P3, PCDHGA1, NEGR1, RP11-12N13.1, OR7D2, PRUNE2, H2AZP3, NME7, RP5-1021I20.4, RPE65, IGFL4, SRGAP2, KRT24
